# CCKBR

Organism: Homo sapiens
Source: Harmonizome dataset Pathway Commons Protein-Protein Interactions
Set type: interacting protein
Association: protein-protein associations from low-throughput or high-throughput protein-protein interaction data
Measurement: association by data aggregation

cholecystokinin B receptor. This gene encodes a G-protein coupled receptor for gastrin and cholecystokinin (CCK), regulatory peptides of the brain and gastrointestinal tract. This protein is a type B gastrin receptor, which has a high affinity for both sulfated and nonsulfated CCK analogs and is found principally in the central nervous system and the gastrointestinal tract. A misspliced transcript variant including an intron has been observed in cells from colorectal and pancreatic tumors. [provided by RefSeq, Jul 2008] (NCBI Entrez Gene Database, 887)

Genes (11):
ABL1 ADRB2 ATP13A2 CCK CCKAR FYN GAST GRB2 NCK1 PPP1R9B PTPN11

Link: http://www.ncbi.nlm.nih.gov/gene/887
